# ZBED9 (SCAN domain containing 3)

Organism: Homo sapiens
Source: ChEA3 tissue library, urinary
Content: genes co-expressed with the factor in samples of this tissue

Co-expressed genes (300):
FCGR2A, AC037459.4, DNAJB5P1, GBP1P1, NPM1P14, CTC1, NBPF17P, SLC25A1P3, FKBP4P6, EEF1A1P2, AC002069.5, FEM1AP2, ADIPOR1P2, NXT1P1, GJD2, HES7, INSM1, RP11-54F2.1, PKNOX2, BICC1, PBX2P1, ESRRAP1, ZNF598, SNHG32, EIF4A1P7,
PPP1R26P1, PKD1P6, CCNL1, RPS2P45, RP11-90H3.1, AC003006.7, AC009299.5, CDC42SE1, RP11-627K11.1, RPL7AP73, GAPDHP2, AJM1, ACTBP8, RPL4P5, TUBBP1, FAM90A14, TUBB8P4, RPL27AP5, RP11-710M11.1, CTD-2571E19.3, FSCN1P1, RP11-584P21.4, RPL7P54, RBM20, CEP57L1P1,
RNPS1P1, PPP1R26P4, ZNF703, RP11-424C20.2, AC093698.1, PRELID3BP6, RP5-1107A17.2, PHB1P11, NF1P5, RP11-2C24.5, HMGB2P1, ZNF574, AC006538.4, KIF4B, NOXO1, EEF1GP5, AP000354.2, RP11-41L14.1, RPS26P28, KSR1P1, C12orf57, HMGB1P48, RPSAP46, H2AC3P, CTD-2375G15.1,
HSPA8P8, METTL8P1, ZNF628, PRR18, RP11-476M19.1, RP3-347M6.2, CTB-33G10.1, KIF26A, ZNF536, RP11-395C17.1, ERICH3, RP11-12D5.5, RP11-125H8.1, MKNK2P1, RSPH6A, TNRC18P3, RP1-309K20.6, HNRNPFP1, PAICSP6, RPS2P6, URB2, PHB1P3, CCDC166, RP11-254A17.1, RPS2P52,
NPIPB7, TBPL2, EEF1A1P8, RP11-561B11.1, TMEM105, GBX2, SMIM45, RPL9P18, RP11-261C10.8, WBP1LP6, ELK2AP, TEX22, ETF1P1, VRK3, RP11-278L15.6, FAM90A5, RP11-227D13.2, CHCHD2P6, RPSAP4, RCC2P7, AC003002.4, ZXDA, AC011530.4, NBPF25P, RPL5P7,
RP11-206P5.2, AC012354.8, RP11-296P7.4, P2RY11, RP3-469D22.1, CTD-3222D19.2, YY1, LMTK2, TCAF1P1, AC005559.3, CTD-2033A16.2, MAPK8IP2, SOCS7, SPHAR, EPHA8, GSC2, NHP2P2, MKRN4P, LMTK1, TUBBP10, ZC3H11B, RPSAP2, RP11-552E4.2, HMX1, LRFN1,
RP11-274J2.1, SEPTIN7P4, HERC2P10, GNG13, RP11-166J5.1, FOXB1, ZNF324B, RP6-186E3.1, AL050303.12, SEPTIN7P5, FAM90A8, RP11-528A10.1, RP5-1128N12.2, ZFP64P1, LHFPL4, POM121L3P, MNX1, RP11-356O22.4, NUTF2P8, CDC20P1, FOXO3B, HSP90AA2P, YAP1P1, SCAF1, ZC3H4,
ACTG1P16, POM121L8P, RP11-289I10.2, USP12PX, RP11-296L22.7, ZNF37CP, HNRNPCL3, RP11-889L3.1, KRT18P42, FRMD8P1, KMT2B, GJC2, AC002310.13, MADCAM1, ATP1A3, BAK1P2, FEM1AP1, RP11-454K7.2, HSP90AA4P, RP11-496I2.4, CCT6P4, FOXD1, EEF1A1P30, PIEZO1P2, RP11-578F21.10,
ZNF75A, XRCC6P2, AC103564.6, PROB1, RP11-713C19.2, ZNF807P, SKI, AC098826.4, CTD-3148I10.9, NBPF13P, RP11-274J15.2, RP5-827C21.1, RPSAP10, RP11-14K2.1, FAM90A9, RP11-377D9.1, KCNJ18, MAP3K10, FASTK, RP11-6K23.1, ZNF282, ATP5F1AP3, KRT18P17, RPL3P8, HOMER2P2,
PARP1P1, LPCAT2BP, RPS2P48, CICP20, FMR1, KRT18P25, RP11-335F8.2, NTN3, BCLAF1P1, RP11-545M17.3, RPL21P127, HNRNPCP6, RP3-337H4.6, NPM1P33, MBD3, SETP14, NTF6A, RPS7P1, AC092170.1, RGS9BP, XRCC6P5, RP11-262M14.2, NOP56, HTATSF1P1, FAM90A3,
BCAR1P1, RPL32P31, BTF3P4, MRPS21P6, TUBB8P8, RP11-552O4.2, CAPN15, RP11-533F5.2, SETD1B, GUCA1B, KRT18P8, LRP3, FAM90A17, ISL2, BHLHA9, ARHGDIA, PGAM1P9, ANP32D, RP11-361F15.5, HRK, RP11-778D9.4, AC127383.1, RP11-483K5.2, ABHD17AP5, RPL13AP25,
RP5-837M10.1, CBX3P9, CTB-88F18.2, ADAM29, RP11-439L8.2, PGGT1BP2, SKOR1, CSNK1G2P1, TASL, ALG14, PRR12, SDK2, RP11-83J16.1, KRT18P37, CICP9, NOC2LP2, SETSIP, ALG1L14P, GAPDHP20, ZNF646, AC090958.1, FOXR1, IFIT1, RP1-232L24.4, HNRNPCL4
